decreased protein localization to chromatin at late replication origin
Schizosaccharomyces pombe, PomBase single-locus phenotype annotations

A cell phenotype observed in the vegetative growth phase of the life cycle in which the localization of a protein to chromatin at late replication origins is decreased.

Identifier: FYPO:0005937
Synonyms: decreased protein localisation to chromatin at late replication origin; decreased protein localization to chromatin at late origin; decreased protein localization to chromatin at late replication origins during vegetative growth; reduced protein localization to chromatin at late replication origin
Parent terms: is a decreased protein localization to chromatin at replication origin

Genes whose perturbation gives this phenotype (3):
- sds21 (serine/threonine protein phosphatase PP1 catalytic subunit Sds21): sds21+ (wild_type, Overexpression, Chromatin immunoprecipitation experiment) PMID:31289327
- rap1 (telomere-binding protein Rap1): rap1delta (deletion, Chromatin immunoprecipitation experiment) PMID:31289327
- rif1 (telomere length regulator Rif1): rif1-PP1 (amino_acid_mutation, Not assayed or wild type, Chromatin immunoprecipitation experiment) PMID:24656819; rif1-12D (amino_acid_mutation, Not assayed or wild type, Chromatin immunoprecipitation experiment) PMID:24656819; rif1-7APP1 (amino_acid_mutation, Not assayed or wild type, Chromatin immunoprecipitation experiment) PMID:24656819; 2 more
